Organism: Homo sapiens
Source: Harmonizome dataset DisGeNET Gene-Disease Associations
Set type: disease
Association: gene-disease associations curated from genetic association studies
Measurement: genetic association by data aggregation from genome-wide association and other genetic association studies

Genes (26):
ABCB1 ACOT13 BDNF CMYA5 COMT CRP DDC DGCR8 DTNBP1 GSTK1 GSTM1 GSTT1 HPGDS IFNA2 IL1A IL1B IL1RN LMX1B MAOA NOS1 OPN1SW POMC SLCO6A1 TNF TRPC6
XK

Gene set: Mental Disorders, Severe
Link: https://www.disgenet.org/browser/0/1/0/C4046029
